Organism: Homo sapiens
Source: Harmonizome dataset GeneRIF Biological Term Annotations
Set type: biological term
Association: gene-biological term associations from literature-supported statements describing functions of genes
Measurement: association by literature curation

Genes (408):
ABCB1, ABCC1, ACAN, ACD, ACE, ACOT4, ACOT8, ADAMTSL4, ADCY3, ADGRD1, ADIPOQ, ADRA2A, ADRB2, AGO2, ALB, ANGPT2, ANKH, APOA1, APOB, APOE, APP, AR, ARSA, ASCL1, ATM,
ATN1, ATXN10, ATXN2, ATXN3, AURKA, AVPR1A, B2M, BBS4, BCL2, BICD1, BRCA1, BRCA2, BRSK1, C9orf72, CA6, CASP3, CAVIN1, CCDC28B, CCNB3, CCP110, CCR5, CD1B, CD209, CD34, CD3D,
CD3E, CD44, CDC45, CEL, CENPW, CEP290, CEP70, CETP, CFTR, CHRNA4, CIB1, CKAP4, CLOCK, CLPTM1, CLPTM1L, CNTNAP2, COL11A1, COL5A1, COMT, CPAP, CPB2, CPSF6, CR1, CREM, CRHBP,
CRHR2, CRNN, CRP, CRY1, CSNK2A1, CSNK2A2, CTLA4, CTNNA3, CYP19A1, CYP2D6, CYP2E1, CYP2J2, CYP3A4, CYP3A43, DDX11, DICER1, DKK1, DMC1, DMD, DMPK, DNASE2, DNM2, DNMT1, DNMT3A, DNMT3B,
DRD1, DRD2, DRD4, DROSHA, DSPP, DUSP6, DUX4L1, DYNC2H1, DYNLT1, EDNRA, EDNRB, EGFR, EIF2AK2, ELAVL4, ENG, ENGASE, ENPP1, ERAP1, ERBB2, ERBB3, ERCC4, ERCC6, ESR1, ESR2, EXT1,
EXT2, EXT3, F3, F9, FAM193B, FASLG, FBXO4, FCER2, FCGR3A, FDX1, FGF2, FGFR1, FIGN, FKBP1A, FLNA, FLT3, FMR1, FOXE1, FOXJ1, FOXO1, FTO, FUS, FUT3, FXN, FYN,
GATA1, GCC2, GCG, GEM, GFAP, GGCT, GHRL, GINS2, GJA4, GLDC, GNB1, GNE, GNGT1, GNL3, GOLGB1, GP1BA, GSTM1, GSTT1, HBB, HCCAT5, HDAC5, HES6, HIF1A, HIF1AN, HLA-A,
HLA-B, HLA-C, HMOX1, HNRNPA3, HNRNPC, HOXA13, HPGD, HRAS, HSD11B1, HSD11B2, HSD3B2, HSPA1B, HSPA1L, HTT, IDE, IFIH1, IGF1, IGF2, IGFBP2, IGFBP3, IL10, IL11, IL11RA, IL13, IL1R1,
IL1RN, IL33, IL4, IL6, IL7, IL7R, INS, IRS1, ITGB1, JAK2, JUN, KATNAL1, KCNE1, KCNH2, KCNJ11, KCNN3, KCNQ1, KHDRBS1, KIF18A, KIF18B, KIF2C, KIF4A, KIF9, KIFC1, KL,
KLC4, KMT2A, KRAS, KRT18, KRT8, L2HGDH, LEP, LEPR, LGALS7, LIMS3, LIN28B, LPL, MAOA, MAPK3, MAPRE1, MAPT, MBL2, MCM2, MCM8, MCM9, MDM2, MDM4, MFRP, MGMT, MID1,
MIR34A, MIRLET7G, MKKS, MMP7, MMP9, MYBPC3, MYC, MYOC, NANOG, NCOA3, NEB, NELFA, NF1, NF2, NFATC1, NGF, NHERF1, NHERF2, NONO, NOS1AP, NOS2, NOTCH1, NOTCH3, NOTCH4, NPC1L1,
NPM1, NPPB, NQO1, NSD2, NTRK2, NUCLEOLIN, OAS3, OFD1, OGG1, OPRM1, ORC4, PABPC1, PAX3, PAX6, PCNA, PDCD1, PER3, PGR, PHOX2B, PIBF1, PKD1, PLEKHA7, PLK2, POLE, POLG,
PON1, POT1, PPARG, PRC1, PRL, PRNP, PRSS56, PSENEN, PTEN, PTGS2, PTK2B, PTN, PTPRC, PYY, RAD21, RAD51, RAF1, REN, RER1, RGS4, RHO, RIGI, RLN1, RNASEL, RNF4,
RNU1-1, ROR2, RPA1, RPSA, RUNX2, SCN5A, SEC14L3, SELE, SELP, SERPINB3, SERPINE1, SERPINF1, SET, SFTPB, SFTPC, SIRT1, SLC6A3, SLC6A4, SLC8A1, SLX4, SMAD2, SMN2, SNAP23, SNCA, SP3,
SPINK5, SREBF1, SREBF2, STN1, SULF2, SUOX, SUPV3L1, TAGLN, TARBP2, TARDBP, TBP, TERC, TERF1, TERF2, TERT, TFAM, TGFB1, TGFB2, TGFBR1, TGFBR2, TIMELESS, TINF2, TLR4, TLR9, TNFRSF8,
TNKS, TOMM40, TOP1, TP53, TP73, TPM1, TPP1, TPX2, TRA, TSG101, TTN, TTR, TUBG1, TYMS, UBE2G2, UCHL3, UCP2, UGT1A9, UPF1, USB1, VAMP7, VDAC1, VDR, VEGFA, VWF,
WNK1, XPA, XRCC5, XRCC6, XRN2, YARS1, YWHAZ, ZNF284

Set: length
